# PA2G4

Organism: Homo sapiens
Source: Harmonizome dataset MSigDB Cancer Gene Co-expression Modules
Set type: co-expressed gene
Association: gene-gene associations by co-expression of genes across collections of microarray samples
Measurement: gene expression by microarray or RNA-seq

proliferation-associated 2G4, 38kDa. This gene encodes an RNA-binding protein that is involved in growth regulation. This protein is present in pre-ribosomal ribonucleoprotein complexes and may be involved in ribosome assembly and the regulation of intermediate and late steps of rRNA processing. This protein can interact with the cytoplasmic domain of the ErbB3 receptor and may contribute to transducing growth regulatory signals. This protein is also a transcriptional co-repressor of androgen receptor-regulated genes and other cell cycle regulatory genes through its interactions with histone deacetylases. This protein has been implicated in growth inhibition and the induction of differentiation of human cancer cells. Six pseudogenes, located on chromosomes 3, 6, 9, 18, 20 and X, have been identified. [provided by RefSeq, Jul 2008] (NCBI Entrez Gene Database, 5036)

Genes (79):
ABCE1, BANF1, BUB1B, BUB3, CAD, CCT2, CCT3, CCT4, CCT5, CCT6A, CDK4, CENPM, CHCHD3, CKS1B, CLNS1A, CSE1L, DKC1, EIF2S1, ETFA, FDPS, FH, GMNN, GMPS, H2AZ1, HAT1,
HNRNPA2B1, IARS1, LRPPRC, LSM4, LSM5, MCM3, MCM4, MCM5, MCM7, MCUR1, MELK, METTL5, MLH1, MRPL15, MRPL16, MRPL22, MRPL3, MRPL35, MRPL39, MTHFD2, NAE1, NASP, NDC80, NDUFS1, NOP16,
NUCLEOLIN, NUP107, NUP37, OLA1, PA2G4, PAICS, PCNA, PSMA3, PSMA4, PSMD11, PSMD14, PTGES3, RAN, RANBP1, RRM1, SERBP1, SF3B3, SLBP, SNRPA, SNRPB, SNRPD1, SNRPE, SNRPG, SSBP1, SSRP1,
TARS1, TCP1, U2SURP, XRCC5

Link: http://www.broadinstitute.org/gsea/msigdb/cards/GNF2_PA2G4
